Organism: Homo sapiens
Source: miEAA, NPInter mature

microRNAs (24):
hsa-miR-124-3p hsa-miR-1252-5p hsa-miR-1276 hsa-miR-1323 hsa-miR-186-3p hsa-miR-199a-3p hsa-miR-199b-3p hsa-miR-299-3p hsa-miR-320a-3p hsa-miR-320b hsa-miR-320c hsa-miR-320d hsa-miR-320e hsa-miR-4311 hsa-miR-4429 hsa-miR-488-3p hsa-miR-542-3p hsa-miR-545-3p hsa-miR-548d-3p hsa-miR-548o-3p hsa-miR-548p hsa-miR-634 hsa-miR-875-3p hsa-miR-9-3p

microRNA set: PAN3
